Organism: Homo sapiens
Source: DSigDB
Evidence: kinase inhibitor profiling, Roche panel

Targets (1):
- CSNK1A1 (casein kinase 1 alpha 1): Ki 12.5893 nM

Compound: ZINC04547409
